TGIF1 (TGFB induced factor homeobox 1)
Homo sapiens, ChEA3 tissue library, lung

Content: genes co-expressed with the factor in samples of this tissue

Co-expressed genes (300):
CTD-2139B15.1, AC145212.1, PITX3, RP11-49P4.7, MAP3K14, DDX12P, RP11-474G23.1, OR10AE3P, PTCD3, DAP3, RP11-109L13.5, WDR70, EXOSC3, RP11-475E11.9, CALR3, GARIN5A, RBM15, AURKB, LRPPRC, AJM1, MECR, CTB-60B18.22, GBX2, RP5-862P8.3, DHX37,
VAX2, WDR4, ZNRF2P3, RRP7BP, AC005307.3, C19orf81, AF131216.1, CT62, H2AC3P, H2BC13, HAPLN2, AC006486.9, TEKT4P2, KIF4B, RPS6KB2, RCC1, BOLA2P1, PHF20, GPHN, RTEL1, NOP2, H2AC10P, EMG1, OR8B9P, HJURP,
ACAD9, RBM39, AC006538.4, CCDC142, KHDC4, DDX27, KCNK15, UNCX, PMS2P1, TRMT11, UFSP1, NOP58, DNAJA1, ATXN7L2, KLF2P3, H3C8, CTPS1, AC004987.10, VSIG8, RMND1, ABCC11, H2AC11, PHOSPHO2, GAPDH, METTL25B,
PMS2P4, ADGRF3, KCTD13, AC141586.5, TROAP, ALG8, ADRA2C, HCG4P5, RBM19, CTB-14A14.2, ZNF786, ID3, H4C3, PIBF1, WRAP53, ST7L, TMEM217, RP11-77K12.1, TFAP2A, H4C16, FAM117A, CDCA3, DNAAF19, H2BC7, SYCP2L,
USP39, PUS7, NUAK2, CCDC137, MNAT1, CKS1B, ITFG2, PDSS1, RP11-96L14.8, L3HYPDH, GATA4, METTL1, WT1, RP1-169K13.3, TAF13, AC018712.2, RP11-33B1.1, IFT80, SLC45A1, TIGAR, TCHH, NUP35, FOXL2, PUS1, C1orf122,
TFAP2C, PPOX, DDX31, H2BC4, RAD51AP1, PPAN, SEMA4D, GDF9, MYBBP1A, CHTF18, LNP1, MAGOHB, CCR10, H2BC15, RP11-1021N1.1, GJB7, RP1-313L4.4, THADA, RP11-209A2.1, ADCK5, RBM14-RBM4, IGHMBP2, NAGS, RP11-977G19.10, THUMPD2,
CRH, ZNF586, SACK1D, FBF1, RP11-22B23.1, RPS21, PSMD1, PANK4, XXBAC-BPG246D15.9, PMF1-BGLAP, MRPS30, ABCB8, YBX3, PEX14, TRPC4AP, COX6A1, LHPP, RRP9, DAMA-236L13.20, POLR1E, ZNF767P, USP36, ARHGEF39, ARL14, TRMT10C,
SRSF2, ALKBH1, REEP4, CCDC61, CGAS, RP11-53M11.5, CDC6, RFC5, B9D1, HOXD11, PMS2, ANKRD39, ZCCHC7, NOC4L, CPNE1, MMP17, CLNS1A, SINHCAF, MATN1, PRPF18, TRAIP, RNGTT, CEP83, TMCO6, TEDC1,
RP3-407E4.4, BRME1, TFPI2, SPAG4, ZNF775, CDCA2, INO80B, ANKRD63, ANGPTL6, CTNNBL1, PRPF38B, DNAJC11, AC104532.2, RAD1, USP21, UNC93B4, FLAD1, LEKR1, NUP88, AUP1, DBF4B, BCL2L12, FIGNL2, ISL2, TOE1,
SDHAF4, H4C5, RPP38, HNRNPC, FAHD2A, BORCS5, RP11-140C5.3, CROCCP2, CPNE8, UBE2C, MORN1, SRSF10, GRAMD1B, RP11-262H14.5, DCUN1D4, SAP30BP, ANAPC7, SART3, NPHP3-ACAD11, SRBD1, DNAAF2, TMEM79, CLPB, CLTA, TMEM134,
ZC3HC1, AL358852.1, HNRNPA2B1, GCFC2, C14orf119, FAM43B, MELK, SMG5, PPIA, CROCCP4, H4C8, BRAP, C5orf34, TAF2, CTD-2583A14.10, SLC7A5P1, FANCA, POLR2A, COX10, ISYNA1, HSPE1, NDUFC2-KCTD14, SLC4A7, EML4, RRM2,
DIABLO, ZNF852, PAX3, KATNA1, DUSP11, EMC9, GFM1, CIP2A, RARRES2P11, CTC-512J12.6, NDOR1, UBE2S, CTD-3105H18.16, RNF216, MAGOH, MTG1, ACTR5, NUDC, RP1-34B20.21, RFC3, DCAF8, ENO3, RIOK1, FBXO47, TEAD4
